Reduced OCT-measured foveal thickness
Homo sapiens, Human Phenotype Ontology gene annotations

Identifier: HP:0030619
Parent terms: is a Abnormal OCT-measured foveal thickness

Genes with this phenotype in their diseases (3):
- CLEC3B (C-type lectin domain family 3 member B): macular dystrophy, retinal, 4 (OMIM:619977, 5/6)
- OPN1LW (opsin 1, long wave sensitive): Blue cone monochromatism (ORPHA:16, frequent)
- OPN1MW (opsin 1, medium wave sensitive): Blue cone monochromatism (ORPHA:16, frequent)
